abnormal platelet dense granule number
Mus musculus (genes given as human orthologs), Harmonizome dataset MPO Gene-Phenotype Associations

altered number of the electron-dense bodies occurring in blood platelets that store and secrete adenosine nucleotides and serotonin (Mammalian Phenotype Ontology, MP_0004722)

Link: http://www.informatics.jax.org/searches/Phat.cgi?id=MP:0004722
Set type: phenotype
Association: gene-phenotype associations from phenotyping studies of knockout mice
Measurement: association by various assays depending on phenotype

Genes (14):
- BLOC1S6 (biogenesis of lysosomal organelles complex 1 subunit 6)
- AP3D1 (adaptor related protein complex 3 subunit delta 1)
- RAB27A (RAB27A, member RAS oncogene family)
- BLOC1S4 (biogenesis of lysosomal organelles complex 1 subunit 4)
- DTNBP1 (dystrobrevin binding protein 1)
- AP3B1 (adaptor related protein complex 3 subunit beta 1)
- RAB27B (RAB27B, member RAS oncogene family)
- HPS1 (HPS1 biogenesis of lysosomal organelles complex 3 subunit 1)
- BLOC1S5 (biogenesis of lysosomal organelles complex 1 subunit 5)
- HPS5 (HPS5 biogenesis of lysosomal organelles complex 2 subunit 2)
- KXD1 (KxDL motif containing 1)
- HPS3 (HPS3 biogenesis of lysosomal organelles complex 2 subunit 1)
- ZFPM1 (zinc finger protein, FOG family member 1)
- NBEAL2 (neurobeachin like 2)
